Organism: Homo sapiens
Source: Harmonizome dataset Pathway Commons Protein-Protein Interactions
Set type: interacting protein
Association: protein-protein associations from low-throughput or high-throughput protein-protein interaction data
Measurement: association by data aggregation

Genes (5):
HNF4A LOX NPC2 NRF1 UBC

Set: DHDDS
dehydrodolichyl diphosphate synthase. The protein encoded by this gene catalyzes cis-prenyl chain elongation to produce the polyprenyl backbone of dolichol, a glycosyl carrier lipid required for the biosynthesis of several classes of glycoproteins. Mutations in this gene are associated with retinitis pigmentosa type 59. Alternatively spliced transcript variants encoding different isoforms have been described for this gene. [provided by RefSeq, Aug 2011] (NCBI Entrez Gene Database, 79947)
Link: http://www.ncbi.nlm.nih.gov/gene/79947
